microRNA set: RAD51AP1
Species: Homo sapiens
Database: miEAA, NPInter mature

microRNAs (51):
- hsa-miR-26a-1-3p
- hsa-miR-379-3p
- hsa-miR-4735-5p
- hsa-miR-424-5p
- hsa-miR-144-3p
- hsa-miR-764
- hsa-miR-543
- hsa-miR-449c-3p
- hsa-miR-30c-1-3p
- hsa-miR-527
- hsa-miR-544a
- hsa-miR-551b-3p
- hsa-miR-320d
- hsa-miR-10a-3p
- hsa-miR-18a-3p
- hsa-miR-378c
- hsa-miR-340-5p
- hsa-miR-320a-3p
- hsa-miR-495-3p
- hsa-miR-410-3p
- hsa-miR-3180-3p
- hsa-miR-378h
- hsa-miR-320c
- hsa-miR-186-3p
- hsa-miR-25-3p
- hsa-miR-299-3p
- hsa-miR-499a-3p
- hsa-miR-217-5p
- hsa-miR-150-3p
- hsa-miR-138-1-3p
- hsa-miR-378a-5p
- hsa-miR-876-5p
- hsa-miR-1197
- hsa-miR-422a
- hsa-miR-194-3p
- hsa-miR-510-5p
- hsa-miR-629-3p
- hsa-miR-30c-2-3p
- hsa-miR-346
- hsa-miR-28-3p
- hsa-miR-429
- hsa-miR-9-3p
- hsa-miR-486-3p
- hsa-miR-18b-5p
- hsa-miR-200b-3p
- hsa-miR-3127-5p
- hsa-miR-10b-3p
- hsa-miR-518a-3p
- hsa-miR-320b
- hsa-miR-433-3p
- hsa-miR-5688
